GO term: actin cytoskeleton organization
Species: Candida tropicalis MYA-3404
Database: Gene Ontology annotations
Description: A process that is carried out at the cellular level which results in the assembly, arrangement of constituent parts, or disassembly of cytoskeletal structures comprising actin filaments and their associated proteins.
Identifier: GO:0030036
Synonyms: actin cytoskeleton organisation
Parent terms: is a cytoskeleton organization; is a actin filament-based process
Child terms with annotated genes: actin filament organization (5); cortical actin cytoskeleton organization (4); establishment or maintenance of actin cytoskeleton polarity (1); actomyosin structure organization (1)
Aspect: biological process
Evidence codes: IEA electronic annotation

Genes annotated directly: acts upstream of or within, IEA (12):
ARP2, PFY1, NCE102, CTRG_00965, MSS4, SLA1, BNI1, VRP1, CTRG_00235, MYO5, BNR1, MYO2

Further genes annotated to more specific terms (8):
AGE3 ARC19 BUD2 END3 IQG1 MOB2 SLA2 SUR7
